# H3K9me3 CD4+ CD25int CD127+ Tmem Primary Cells

Organism: Homo sapiens
Source: Enrichr library Epigenomics Roadmap HM ChIP-seq
Set type: genes marked by a histone modification in a cell type, from ChIP-seq
Resource: http://www.roadmapepigenomics.org/

Genes (16):
- ANXA1 (annexin A1)
- ASB2 (ankyrin repeat and SOCS box containing 2)
- BAAT (bile acid-CoA:amino acid N-acyltransferase)
- CAPZA3 (capping actin protein of muscle Z-line subunit alpha 3)
- EIF5A2 (eukaryotic translation initiation factor 5A2)
- HAND2 (heart and neural crest derivatives expressed 2)
- KLF14 (KLF transcription factor 14)
- OR5AS1 (olfactory receptor family 5 subfamily AS member 1)
- OR9G1 (olfactory receptor family 9 subfamily G member 1)
- PCDHGA1 (protocadherin gamma subfamily A, 1)
- PCDHGA5 (protocadherin gamma subfamily A, 5)
- PCDHGA7 (protocadherin gamma subfamily A, 7)
- PGK2 (phosphoglycerate kinase 2)
- PLCZ1 (phospholipase C zeta 1)
- ZNF582 (zinc finger protein 582)
- ZNF667 (zinc finger protein 667)
